Relations of Homo sapiens NDUFS4 in curated interaction databases, through Pathway Commons

NDUFS4 interacts with ABCD3 (BioGRID) [PMID 22939629]; ACAD9 (BioGRID) [PMID 32877691]; ADGRE5 (BioGRID) [PMID 33961781]; ALDOA (BioGRID) [PMID 26344197]; ALDOC (BioGRID) [PMID 26344197]; APP (BioGRID) [PMID 21832049]; AQP3 (BioGRID) [PMID 33961781]; ARMCX2 (BioGRID) [PMID 31536960]; ATAD3A (BioGRID) [PMID 26344197]; ATP1A1 (BioGRID) [PMID 26344197]; ATP2A2 (BioGRID) [PMID 26344197]; ATP5F1A (BioGRID) [PMID 26344197]; ATP5F1C (BioGRID) [PMID 26344197]; ATP5PB (BioGRID) [PMID 26344197]; ATP5PO (BioGRID) [PMID 22939629, 26344197]; ATP6V0D1 (BioGRID) [PMID 26344197]; AUH (BioGRID) [PMID 32877691]; AURKAIP1 (IntAct/BioGRID) [PMID 29568061]; BCAP31 (BioGRID) [PMID 31206022]; C1QBP (BioGRID) [PMID 31536960, 32877691]; C8orf82 (BioGRID) [PMID 32877691]; CACNA2D1 (BioGRID) [PMID 22939629]; CCDC90B (BioGRID) [PMID 32877691]; CHCHD3 (BioGRID) [PMID 31536960]; CLPP (BioGRID) [PMID 31056398, 32628020].
NDUFS4 interacts with COX15 (BioGRID) [PMID 22939629, 32877691]; COX4I1 (BioGRID) [PMID 26344197, 34079125]; COX6B1 (BioGRID) [PMID 27499296]; COX6C (BioGRID) [PMID 31536960]; COX7A2L (IntAct/BioGRID) [PMID 24344204]; COX7C (BioGRID) [PMID 31536960]; CRELD1 (BioGRID) [PMID 33961781]; CRYZ (BioGRID) [PMID 32877691]; CS (BioGRID) [PMID 32877691]; CTNNB1 (BioGRID) [PMID 27684187]; CYB5A (BioGRID) [PMID 31536960]; CYC1 (BioGRID) [PMID 22939629, 26344197]; CYP2J2 (BioGRID) [PMID 33961781]; DDX28 (BioGRID) [PMID 32877691]; DDX39A (BioGRID) [PMID 32393512]; DHX30 (BioGRID) [PMID 32877691]; DLAT (BioGRID) [PMID 22939629]; DNAJA3 (BioGRID) [PMID 33957083]; DNAJC19 (BioGRID) [PMID 33957083]; DNAJC30 (BioGRID) [PMID 26186194, 33961781]; EMP3 (BioGRID) [PMID 33961781]; ESR1 (IntAct/BioGRID) [PMID 31527615]; EXD2 (BioGRID) [PMID 32877691]; EXTL3 (BioGRID) [PMID 33961781]; FASTKD2 (BioGRID) [PMID 32877691].
NDUFS4 interacts with FASTKD5 (BioGRID) [PMID 32877691]; FFAR1 (BioGRID) [PMID 33961781]; FHIP2B (IntAct) [PMID 34882091]; FUBP1 (BioGRID) [PMID 26344197]; FUBP3 (BioGRID) [PMID 26344197]; FUT1 (IntAct/BioGRID) [PMID 28514442, 33961781]; GALNT6 (IntAct/BioGRID) [PMID 28514442, 33961781]; GATD3 (BioGRID) [PMID 32877691]; GDPD5 (IntAct/BioGRID) [PMID 28514442, 33961781]; GFM1 (BioGRID) [PMID 32877691]; GFM2 (BioGRID) [PMID 32877691]; GJA8 (BioGRID) [PMID 33961781]; GOLT1B (IntAct/BioGRID) [PMID 26496610]; GPR34 (BioGRID) [PMID 33961781]; GRSF1 (BioGRID) [PMID 29395067, 32877691]; HINT2 (BioGRID) [PMID 32877691]; HNF4A (BIND) [PMID 14988562]; HSCB (IntAct/BioGRID) [PMID 28380382, 33957083]; HSPD1 (IntAct/BioGRID) [PMID 29568061]; IL1R2 (IntAct/BioGRID) [PMID 28514442, 33961781]; IMMP2L (IntAct/BioGRID) [PMID 31617661]; INS (BioGRID) [PMID 32457219]; KCNE3 (BioGRID) [PMID 33961781]; LMBR1L (BioGRID) [PMID 31073040]; LONP1 (BioGRID) [PMID 32877691].
NDUFS4 interacts with LRPPRC (BioGRID) [PMID 32877691]; M6PR (BioGRID) [PMID 22939629]; MAPT (IntAct) [PMID 35063084]; MCU (BioGRID) [PMID 32877691]; MCUB (BioGRID) [PMID 32877691]; MCUR1 (BioGRID) [PMID 32877691]; MDH2 (BioGRID) [PMID 32877691]; METTL15 (BioGRID) [PMID 32877691]; METTL17 (BioGRID) [PMID 32877691]; MGST3 (IntAct/BioGRID) [PMID 22939629, 29568061]; MRM1 (BioGRID) [PMID 29568061]; MRPL11 (BioGRID) [PMID 32877691]; MRPL15 (BioGRID) [PMID 22939629]; MRPL58 (BioGRID) [PMID 32877691]; MRPS12 (BioGRID) [PMID 32877691]; MRPS26 (BioGRID) [PMID 32877691]; MRRF (BioGRID) [PMID 32877691]; MT-ND1 (IntAct/BioGRID) [PMID 19688755, 24344204]; MT-ND4 (IntAct/BioGRID) [PMID 19688755, 24344204]; MT-ND5 (IntAct/BioGRID) [PMID 24344204]; MTARC1 (BioGRID) [PMID 22939629]; MTERF3 (BioGRID) [PMID 32877691]; MTG1 (BioGRID) [PMID 32877691]; MTG2 (BioGRID) [PMID 32877691]; MTIF2 (BioGRID) [PMID 32877691].
NDUFS4 interacts with MTIF3 (BioGRID) [PMID 32877691]; MTNAP1 (BioGRID) [PMID 32877691]; MTRES1 (BioGRID) [PMID 32877691]; MTRF1 (BioGRID) [PMID 32877691]; MTRF1L (BioGRID) [PMID 32877691]; MTRFR (BioGRID) [PMID 32877691]; NDUFA1 (BioGRID) [PMID 33961781]; NDUFA10 (IntAct) [PMID 19688755]; NDUFA11 (IntAct/BioGRID) [PMID 19688755, 24344204]; NDUFA12 (IntAct/BioGRID) [PMID 19688755, 22939629, 24344204, 33961781]; NDUFA13 (IntAct/BioGRID) [PMID 19688755, 24344204, 28514442, 33961781]; NDUFA2 (IntAct/BioGRID) [PMID 19688755, 24344204, 26344197, 31536960]; NDUFA4 (IntAct/BioGRID) [PMID 19688755, 27499296]; NDUFA5 (IntAct) [PMID 19688755]; NDUFA6 (IntAct) [PMID 12611891, 19688755]; NDUFA7 (IntAct/BioGRID) [PMID 19688755, 24344204, 33961781]; NDUFA8 (IntAct/BioGRID) [PMID 19688755, 26186194, 28514442, 31536960, 33961781]; NDUFA9 (IntAct/BioGRID) [PMID 19688755, 24344204, 33961781]; NDUFAF3 (BioGRID) [PMID 22939629]; NDUFB10 (IntAct/BioGRID) [PMID 19688755, 24344204, 31536960]; NDUFB11 (IntAct/BioGRID) [PMID 19688755, 28514442, 33961781]; NDUFB3 (IntAct/BioGRID) [PMID 19688755, 31536960, 33961781]; NDUFB4 (IntAct/BioGRID) [PMID 24344204]; NDUFB5 (IntAct/BioGRID) [PMID 19688755, 22939629]; NDUFB7 (IntAct/BioGRID) [PMID 19688755, 33961781].
NDUFS4 interacts with NDUFB8 (IntAct/BioGRID) [PMID 19688755, 24344204, 33961781]; NDUFB9 (IntAct) [PMID 19688755]; NDUFC2 (IntAct/BioGRID) [PMID 19688755, 33961781]; NDUFS1 (IntAct/BioGRID) [PMID 19688755, 24344204, 26344197]; NDUFS2 (IntAct/BioGRID) [PMID 19688755, 24344204]; NDUFS3 (IntAct/BioGRID) [PMID 19688755, 24344204, 26186194, 27499296, 28514442, 33961781]; NDUFS5 (IntAct/BioGRID) [PMID 19688755, 24344204, 33961781]; NDUFS6 (IntAct/BioGRID) [PMID 19688755, 22939629, 28514442, 33961781]; NDUFS7 (IntAct/BioGRID) [PMID 19688755, 22939629, 28514442, 33961781]; NDUFS8 (IntAct/BioGRID) [PMID 19688755, 24344204]; NDUFV1 (IntAct/BioGRID) [PMID 19688755, 24344204, 26344197]; NDUFV2 (IntAct/BioGRID) [PMID 19688755, 24344204, 33961781]; NDUFV3 (IntAct/BioGRID) [PMID 19688755, 24344204, 33961781]; NGRN (BioGRID) [PMID 32877691]; NUP188 (BioGRID) [PMID 22939629]; OGDH (BioGRID) [PMID 26344197]; OTC (BioGRID) [PMID 32877691]; PAM16 (BioGRID) [PMID 31536960]; PARL (IntAct/BioGRID) [PMID 31617661]; PDK1 (IntAct/BioGRID) [PMID 29568061]; PLEKHA4 (BioGRID) [PMID 31091453]; PMPCA (BioGRID) [PMID 32877691]; PMPCB (BioGRID) [PMID 32877691]; PRKN (BioGRID) [PMID 24244333]; PRPH (BioGRID) [PMID 22939629].
NDUFS4 interacts with PRRT2 (IntAct/BioGRID) [PMID 26186194, 28514442, 33961781]; RHOG (BioGRID) [PMID 31871319]; RPL14 (BioGRID) [PMID 26344197]; RPL23 (BioGRID) [PMID 26344197]; RPS14 (BioGRID) [PMID 26344197]; RPS2 (BioGRID) [PMID 22939629]; RPUSD4 (BioGRID) [PMID 32877691]; SDHB (BioGRID) [PMID 26344197]; SLC25A5 (BioGRID) [PMID 26344197]; SLC25A51 (BioGRID) [PMID 32877691]; SLIRP (BioGRID) [PMID 32877691]; SSBP1 (BioGRID) [PMID 32877691]; STUM (BioGRID) [PMID 33961781]; SURF1 (BioGRID) [PMID 32877691]; SYP (BioGRID) [PMID 33961781]; TACO1 (BioGRID) [PMID 32877691]; TAF1 (BIND) [PMID 12808131]; TBL2 (BioGRID) [PMID 31536960]; TBRG4 (BioGRID) [PMID 32877691]; TEFM (BioGRID) [PMID 32877691]; TFAM (BioGRID) [PMID 32877691]; TMEM70 (BioGRID) [PMID 32877691]; TMEM74 (BioGRID) [PMID 33961781]; TOMM20 (BioGRID) [PMID 22939629]; TRMT61B (IntAct/BioGRID) [PMID 29568061].
NDUFS4 interacts with TRUB2 (BioGRID) [PMID 32877691]; TSFM (BioGRID) [PMID 32877691]; TSHZ2 (BioGRID) [PMID 33961781]; TUFM (BioGRID) [PMID 32877691]; UBE2G2 (IntAct/BioGRID) [PMID 21988832]; UQCRB (BioGRID) [PMID 22939629, 26344197]; UQCRC2 (BioGRID) [PMID 26344197]; UQCRH (BioGRID) [PMID 26344197]; VAPA (IntAct/BioGRID) [PMID 26496610]; VAPB (IntAct/BioGRID) [PMID 28514442, 31536960, 33961781]; VDAC1 (BioGRID) [PMID 26344197]; VDAC2 (BioGRID) [PMID 26344197]; VDAC3 (BioGRID) [PMID 26344197]; VWA8 (BioGRID) [PMID 32877691]; WFS1 (BioGRID) [PMID 31536960]; YIPF3 (IntAct/BioGRID) [PMID 28514442, 33961781]; ZRANB1 (BioGRID) [PMID 35944360].
NDUFS4 is affected by FAD (IntAct) [PMID 14681455, 16756485, 16828051, 24344204, 30030361]; FMN(3-) (IntAct) [PMID 14681455, 16756485, 16828051, 24344204, 30030361]; Fe2S2 iron-sulfur cluster (IntAct) [PMID 14681455, 16756485, 16828051, 24344204, 30030361]; Fe4S4 iron-sulfur cluster (IntAct) [PMID 14681455, 16756485, 16828051, 24344204, 30030361]; iron-sulfur cluster (IntAct) [PMID 14681455, 16756485, 16828051, 24344204, 30030361].
NDUFS4 is in a complex with MT-ND1 (IntAct/CORUM) [PMID 12611891, 12941961, 14681455, 16756485, 16828051, 24344204 and 1 more]; MT-ND2 (IntAct/CORUM) [PMID 12611891, 14681455, 16756485, 16828051, 24344204, 30030361]; MT-ND3 (IntAct/CORUM) [PMID 12611891, 14681455, 16756485, 16828051, 24344204, 30030361]; MT-ND4 (IntAct) [PMID 14681455, 16756485, 16828051, 24344204, 30030361]; MT-ND4L (IntAct/CORUM) [PMID 12611891, 14681455, 16756485, 16828051, 24344204, 30030361]; MT-ND5 (IntAct/CORUM) [PMID 12611891, 14681455, 16756485, 16828051, 24344204, 30030361]; MT-ND6 (IntAct/CORUM) [PMID 12611891, 14681455, 16756485, 16828051, 24344204, 30030361]; NDUFA1 (IntAct/CORUM) [PMID 12611891, 14681455, 16756485, 16828051, 24344204, 30030361]; NDUFA10 (IntAct/CORUM) [PMID 12611891, 14681455, 16756485, 16828051, 17438127, 24344204 and 1 more]; NDUFA11 (IntAct/CORUM) [PMID 12611891, 14681455, 15317750, 16756485, 16828051, 24344204 and 1 more]; NDUFA12 (IntAct/CORUM) [PMID 12611891, 14681455, 15317750, 16756485, 16828051, 24344204 and 1 more]; NDUFA13 (IntAct/CORUM) [PMID 12611891, 14681455, 15317750, 16756485, 16828051, 24344204 and 1 more]; NDUFA2 (IntAct/CORUM) [PMID 12611891, 12941961, 14681455, 15317750, 16756485, 16828051 and 2 more]; NDUFA3 (IntAct/CORUM) [PMID 12611891, 14681455, 16756485, 16828051, 24344204, 30030361]; NDUFA4 (CORUM) [PMID 12611891]; NDUFA5 (IntAct/CORUM) [PMID 12611891, 14681455, 15317750, 16756485, 16828051, 24344204 and 1 more]; NDUFA6 (IntAct/CORUM) [PMID 12611891, 12941961, 14681455, 16756485, 16828051, 24344204 and 1 more]; NDUFA7 (IntAct/CORUM) [PMID 12611891, 14681455, 15317750, 16756485, 16828051, 24344204 and 1 more]; NDUFA8 (IntAct/CORUM) [PMID 12611891, 14681455, 16756485, 16828051, 24344204, 30030361]; NDUFA9 (IntAct/CORUM) [PMID 12611891, 12941961, 14681455, 16756485, 16828051, 17438127 and 2 more]; NDUFAB1 (IntAct/CORUM) [PMID 12611891, 14681455, 16756485, 16828051, 24344204, 30030361]; NDUFB1 (IntAct/CORUM) [PMID 12611891, 14681455, 16756485, 16828051, 24344204, 30030361]; NDUFB10 (IntAct/CORUM) [PMID 12611891, 14681455, 16756485, 16828051, 24344204, 30030361]; NDUFB11 (IntAct/CORUM) [PMID 12611891, 14681455, 16756485, 16828051, 24344204, 30030361]; NDUFB2 (IntAct/CORUM) [PMID 12611891, 14681455, 16756485, 16828051, 24344204, 30030361].
NDUFS4 is in a complex with NDUFB3 (IntAct/CORUM) [PMID 12611891, 14681455, 16756485, 16828051, 24344204, 30030361]; NDUFB4 (IntAct/CORUM) [PMID 12611891, 14681455, 16756485, 16828051, 24344204, 30030361]; NDUFB5 (IntAct/CORUM) [PMID 12611891, 14681455, 16756485, 16828051, 24344204, 30030361]; NDUFB6 (IntAct/CORUM) [PMID 12611891, 12941961, 14681455, 16756485, 16828051, 24344204 and 1 more]; NDUFB7 (IntAct/CORUM) [PMID 12611891, 14681455, 16756485, 16828051, 24344204, 30030361]; NDUFB8 (IntAct/CORUM) [PMID 12611891, 14681455, 16756485, 16828051, 17438127, 24344204 and 1 more]; NDUFB9 (IntAct/CORUM) [PMID 12611891, 14681455, 16756485, 16828051, 24344204, 30030361]; NDUFC1 (IntAct/CORUM) [PMID 12611891, 14681455, 16756485, 16828051, 24344204, 30030361]; NDUFC2 (IntAct/CORUM) [PMID 12611891, 14681455, 16756485, 16828051, 24344204, 30030361]; NDUFS1 (IntAct/CORUM) [PMID 12611891, 14681455, 15317750, 16756485, 16828051, 17438127 and 2 more]; NDUFS2 (IntAct/CORUM) [PMID 12611891, 12941961, 14681455, 15317750, 16756485, 16828051 and 3 more]; NDUFS3 (IntAct/CORUM) [PMID 12611891, 12941961, 14681455, 15317750, 16756485, 16828051 and 2 more]; NDUFS5 (IntAct/CORUM) [PMID 12611891, 12941961, 14681455, 16756485, 16828051, 24344204 and 1 more]; NDUFS6 (IntAct/CORUM) [PMID 12611891, 14681455, 15317750, 16756485, 16828051, 17438127 and 2 more]; NDUFS7 (IntAct/CORUM) [PMID 12611891, 12941961, 14681455, 15317750, 16756485, 16828051 and 3 more]; NDUFS8 (IntAct/CORUM) [PMID 12611891, 14681455, 15317750, 16756485, 16828051, 24344204 and 1 more]; NDUFV1 (IntAct/CORUM) [PMID 12611891, 14681455, 15317750, 16756485, 16828051, 17438127 and 2 more]; NDUFV2 (IntAct/CORUM) [PMID 12611891, 12941961, 14681455, 15317750, 16756485, 16828051 and 3 more]; NDUFV3 (IntAct/CORUM) [PMID 12611891, 14681455, 15317750, 16756485, 16828051, 17438127 and 2 more].